GO term: P-type calcium transporter activity involved in regulation of cardiac muscle cell membrane potential
Species: Macaca mulatta
Database: Gene Ontology annotations
Description: A calcium-transporting P-type ATPase activity involved in regulation of the plasma membrane potential.
Identifier: GO:0086039
Synonyms: calcium-transporting ATPase activity involved in regulation of cardiac muscle cell membrane potential
Parent terms: is a P-type calcium transporter activity
Aspect: molecular function
Evidence codes: IBA biological aspect of ancestor; IEA electronic annotation

Genes annotated directly (1):
- ATP2A2 (ATPase sarcoplasmic/endoplasmic reticulum Ca2+ transporting 2): enables, IBA; IEA
